RPSI
Escherichia coli K-12, Enrichr library PPI Hub Proteins

Set type: proteins that physically interact with the named protein or belong to its complex
Resource: http://amp.pharm.mssm.edu/X2K

Genes (151):
alkA, alkB, appY, atoC, rsmC, cbrC, cho, clpS, cobB, glcC, cspA, cspC, cspE, cspG, cspI, damX, deaD, der, dnaA, selB, era, eutP, fabA, fadH, fadI,
cca, fdhE, fkpB, fmt, frvA, ftsE, ftsN, gatD, ndh, glmU, greB, grpE, gmk, hscA, hscC, lpxL, hupB, argP, infA, infB, infC, intD, kdsA, lpxA, lpxD,
opgG, melR, mtfA, mug, mukB, mukE, murG, mutY, nfo, iscS, rnr, nuoE, nusA, obgE, phr, plsB, pmrD, puuB, qseC, racR, yfjF, recG, waaC, waaZ, rhlE,
rhmD, rlmH, rlmL, rluF, dinG, rng, rnhA, rnpA, rplB, rplJ, rplM, rplO, rplU, rppH, rpsA, rpsC, rpsD, rpsE, rpsF, rpsG, rpsL, rpsP, rpsR, rsmB, rsuA,
rutR, selD, slyD, soxR, soxS, SPR, srmB, spoT, tig, tilS, treR, trmH, trpE, ulaR, uspF, wcaK, rffM, wzb, xerD, xthA, pdeL, yahI, ybcJ, yceD, roxA,
ycgZ, ychJ, yciG, yciH, fumD, ydiE, nimR, yebC, yecA, yecF, yedF, yeeN, yegL, ygaP, casB, ygcO, yggS, yghW, ygiC, yhbS, yhcO, yihI, yjaG, yjhI, ykfJ,
ymgA
